HP1BP3 (Homo sapiens): relations recorded in curated interaction databases

HP1BP3 interacts with ADARB1 (BioGRID) [PMID 33961781]; AGR2 (BioGRID) [PMID 30575818]; ANAPC4 (BioGRID) [PMID 35271311]; ANLN (BioGRID) [PMID 31586073]; APEX1 (BioGRID) [PMID 34079125]; APOBEC3C (BioGRID) [PMID 33961781]; APP (BioGRID) [PMID 21244100, 21832049]; ARF4 (BioGRID) [PMID 35844135]; ARHGAP23 (IntAct/BioGRID) [PMID 32203420]; ARHGAP24 (BioGRID) [PMID 36168627]; ARHGEF10L (BioGRID) [PMID 32203420]; ARHGEF19 (IntAct/BioGRID) [PMID 32203420]; ATF1 (BioGRID) [PMID 29884807]; ATG13 (BioGRID) [PMID 35271311]; BARD1 (BioGRID) [PMID 22990118]; BHLHA15 (BioGRID) [PMID 33961781]; BMI1 (IntAct/BioGRID) [PMID 24457600, 34316702]; BRCA1 (BioGRID) [PMID 26831064]; BRD2 (BioGRID) [PMID 30554943]; BRD3 (BioGRID) [PMID 30554943]; BRD4 (BioGRID) [PMID 30554943, 31239290, 32416067]; BRDT (BioGRID) [PMID 30554943]; CAND1 (IntAct/BioGRID) [PMID 21145461]; CBX1 (BioGRID) [PMID 36517590]; CBX3 (BioGRID) [PMID 34079125].
HP1BP3 interacts with CBX6 (BioGRID) [PMID 33961781]; CCDC137 (BioGRID) [PMID 33961781]; CCDC140 (BioGRID) [PMID 33961781]; CCNF (BioGRID) [PMID 33729478, 36114006]; CDK9 (BioGRID) [PMID 26209609]; CENPA (BioGRID) [PMID 34079125]; CEP250 (BioGRID) [PMID 23443559]; CEP63 (IntAct) [PMID 35709258]; CFTR (IntAct) [PMID 36012204]; CHD3 (BioGRID) [PMID 28977666]; CHD4 (BioGRID) [PMID 28977666]; CIT (BioGRID) [PMID 31586073]; CNBP (BioGRID) [PMID 33961781]; CSNK2A1 (BioGRID) [PMID 35271311]; CTBP1 (IntAct) [PMID 31041561]; CTCF (IntAct/BioGRID) [PMID 34591612]; CUL1 (IntAct/BioGRID) [PMID 21145461]; CUL3 (IntAct/BioGRID) [PMID 21145461]; CUL4B (BioGRID) [PMID 28225217]; CUL5 (IntAct/BioGRID) [PMID 21145461]; CUL7 (BioGRID) [PMID 24711643]; CYLD (BioGRID) [PMID 31067453]; DAXX (BioGRID) [PMID 33961781]; DCPS (BioGRID) [PMID 29478914]; DDI2 (IntAct/BioGRID) [PMID 28514442, 33961781].
HP1BP3 interacts with DDRGK1 (BioGRID) [PMID 32807901]; DDX21 (BioGRID) [PMID 33961781]; DEPDC1B (BioGRID) [PMID 32203420]; DGCR8 (BioGRID) [PMID 33961781]; DLST (IntAct/BioGRID) [PMID 29128334]; DNAJC9 (BioGRID) [PMID 33957083]; DOT1L (BioGRID) [PMID 35850772]; E2F4 (BioGRID) [PMID 35253629]; EED (BioGRID) [PMID 24457600]; EFTUD2 (BioGRID) [PMID 28515276]; EIF3E (IntAct/BioGRID) [PMID 26496610]; EMC9 (BioGRID) [PMID 35271311]; ESCO2 (BioGRID) [PMID 30779731]; ESR1 (BioGRID) [PMID 33731348]; ESR2 (IntAct) [PMID 21182203]; EZH2 (BioGRID) [PMID 36517590]; FANCD2 (BioGRID) [PMID 31180492]; FBXO25 (BioGRID) [PMID 23940030]; FBXW7 (BioGRID) [PMID 33658012]; FGD1 (IntAct/BioGRID) [PMID 32203420]; FGD2 (BioGRID) [PMID 32203420]; FGF13 (BioGRID) [PMID 33961781]; FGFBP1 (BioGRID) [PMID 33961781]; FOXA1 (BioGRID) [PMID 30572598]; FOXO1 (BioGRID) [PMID 36964488].
HP1BP3 interacts with FTSJ3 (BioGRID) [PMID 22939629]; FUS (BioGRID) [PMID 29884807]; G3BP2 (BioGRID) [PMID 35271311]; GABARAP (IntAct) [PMID 20562859]; GLI4 (BioGRID) [PMID 33961781]; GPATCH4 (BioGRID) [PMID 33961781]; GRB7 (BioGRID) [PMID 34718347]; GRWD1 (BioGRID) [PMID 29991511]; H1-0 (BioGRID) [PMID 35271311]; H1-1 (BioGRID) [PMID 26186194, 33961781]; H1-2 (IntAct/BioGRID) [PMID 30021884]; H1-4 (IntAct/BioGRID) [PMID 30021884]; H1-5 (IntAct/BioGRID) [PMID 30021884]; H1-6 (BioGRID) [PMID 33961781]; H1-7 (BioGRID) [PMID 33961781]; H1-8 (BioGRID) [PMID 33961781]; H2AB2 (BioGRID) [PMID 33961781]; H2AB3 (BioGRID) [PMID 33961781]; H2AC12 (IntAct/BioGRID) [PMID 30021884]; H2AC20 (BioGRID) [PMID 33961781]; H2AC4 (IntAct/BioGRID) [PMID 30021884, 33961781]; H2AC8 (IntAct/BioGRID) [PMID 30021884, 33961781]; H2AZ1 (BioGRID) [PMID 35271311]; H2BC10 (BioGRID) [PMID 34079125]; H2BC21 (BioGRID) [PMID 35271311].
HP1BP3 interacts with H2BC4 (BioGRID) [PMID 34079125]; H2BC6 (BioGRID) [PMID 34079125]; H2BC7 (BioGRID) [PMID 34079125]; H2BC8 (BioGRID) [PMID 34079125]; H3-3A (BioGRID) [PMID 36089195]; H3-3B (BioGRID) [PMID 36089195]; H3C1 (IntAct/BioGRID) [PMID 29568061, 34079125, 36089195]; H3C10 (IntAct/BioGRID) [PMID 29568061, 34079125, 36089195]; H3C11 (IntAct/BioGRID) [PMID 29568061, 34079125, 36089195]; H3C12 (IntAct/BioGRID) [PMID 29568061, 34079125, 36089195]; H3C2 (IntAct/BioGRID) [PMID 29568061, 34079125, 36089195]; H3C3 (IntAct/BioGRID) [PMID 29568061, 34079125, 36089195]; H3C4 (IntAct/BioGRID) [PMID 29568061, 34079125, 36089195]; H3C6 (IntAct/BioGRID) [PMID 29568061, 34079125, 36089195]; H3C7 (IntAct/BioGRID) [PMID 29568061, 34079125, 36089195]; H3C8 (IntAct/BioGRID) [PMID 29568061, 34079125, 36089195]; H4C1 (BioGRID) [PMID 30804502]; H4C11 (BioGRID) [PMID 30804502]; H4C12 (BioGRID) [PMID 30804502]; H4C13 (BioGRID) [PMID 30804502]; H4C14 (BioGRID) [PMID 30804502]; H4C15 (BioGRID) [PMID 30804502]; H4C16 (BioGRID) [PMID 30804502]; H4C2 (BioGRID) [PMID 30804502]; H4C3 (BioGRID) [PMID 30804502].
HP1BP3 interacts with H4C4 (BioGRID) [PMID 30804502]; H4C5 (BioGRID) [PMID 30804502]; H4C6 (BioGRID) [PMID 30804502]; H4C8 (BioGRID) [PMID 30804502]; H4C9 (BioGRID) [PMID 30804502]; HBP1 (BioGRID) [PMID 29911972]; HDGF (BioGRID) [PMID 21907836]; HEXIM1 (BioGRID) [PMID 29845934]; HMG20A (IntAct/BioGRID) [PMID 26496610]; HMGA1 (BioGRID) [PMID 35271311]; HMGB1 (IntAct/BioGRID) [PMID 29721183]; HMGN5 (BioGRID) [PMID 35271311]; HNRNPL (BioGRID) [PMID 28611215]; HNRNPU (IntAct/BioGRID) [PMID 26496610]; HSP90AA1 (IntAct/BioGRID) [PMID 22939624, 25036637]; HSP90AB1 (IntAct) [PMID 22939624]; HSPA8 (BioGRID) [PMID 32687490]; HUWE1 (BioGRID) [PMID 35831314]; IFI16 (IntAct/BioGRID) [PMID 25665578, 25693804]; ILF3 (BioGRID) [PMID 33961781]; IMMT (BioGRID) [PMID 22939629]; IPO7 (IntAct/BioGRID) [PMID 28514442, 33961781, 35271311]; IPO8 (IntAct/BioGRID) [PMID 28514442, 33961781]; ISG15 (BioGRID) [PMID 33024031]; ITGA4 (BioGRID) [PMID 22623428].
HP1BP3 interacts with JUN (IntAct) [PMID 25609649]; KIF14 (BioGRID) [PMID 31586073]; KIF21A (BioGRID) [PMID 35831314]; KLF12 (IntAct/BioGRID) [PMID 35140242]; KLF15 (IntAct/BioGRID) [PMID 35140242]; KLF16 (IntAct/BioGRID) [PMID 35140242]; KPNB1 (IntAct/BioGRID) [PMID 28514442, 33961781]; KRR1 (BioGRID) [PMID 33961781]; KRT3 (BioGRID) [PMID 22939629]; L1TD1 (IntAct) [PMID 25702638]; LAMP2 (BioGRID) [PMID 22939629]; LARP7 (BioGRID) [PMID 26725010, 29845934, 33961781]; LIN28A (IntAct/BioGRID) [PMID 24778252, 34816099]; LLPH (BioGRID) [PMID 33961781]; LMNA (BioGRID) [PMID 22412018]; LMNB1 (BioGRID) [PMID 22939629, 34079125]; MAFB (BioGRID) [PMID 31822558]; MAGEB2 (BioGRID) [PMID 33961781]; MAK16 (BioGRID) [PMID 33961781]; MAPRE1 (BioGRID) [PMID 35271311]; MAPT (IntAct) [PMID 35063084]; MBD5 (BioGRID) [PMID 36180891]; MBD6 (BioGRID) [PMID 36180891]; MECOM (BioGRID) [PMID 30462309]; MEN1 (BioGRID) [PMID 35850772].
HP1BP3 interacts with MEOX2 (IntAct/BioGRID) [PMID 25416956]; MEPCE (BioGRID) [PMID 29845934]; MNDA (IntAct/BioGRID) [PMID 25665578]; MRPL2 (BioGRID) [PMID 33961781]; MST1R (IntAct/BioGRID) [PMID 35384245]; MTDH (IntAct/BioGRID) [PMID 22199357, 34591612]; MYBBP1A (BioGRID) [PMID 33961781]; MYC (BioGRID) [PMID 35013218]; MYCN (BioGRID) [PMID 35013218]; NAA40 (BioGRID) [PMID 33916271]; NCBP3 (IntAct/BioGRID) [PMID 26496610]; NEIL1 (BioGRID) [PMID 33961781]; NEK4 (IntAct/BioGRID) [PMID 25798074]; NFIA (BioGRID) [PMID 22939629]; NIPSNAP1 (IntAct/BioGRID) [PMID 26496610]; NOP16 (BioGRID) [PMID 22939629]; NOP2 (BioGRID) [PMID 22939629]; NPM1 (IntAct/BioGRID) [PMID 26186194, 26496610]; NPM3 (BioGRID) [PMID 33961781]; NR2C2 (BioGRID) [PMID 30463901]; NRDC (BioGRID) [PMID 35831314]; NSD2 (BioGRID) [PMID 31248990]; NTRK1 (BioGRID) [PMID 25921289]; NUCKS1 (BioGRID) [PMID 35271311]; NUMA1 (BioGRID) [PMID 35271311].
HP1BP3 interacts with NUP43 (BioGRID) [PMID 26912792]; NUPR1 (BioGRID) [PMID 32780723]; NUSAP1 (IntAct/BioGRID) [PMID 28514442]; NXF1 (BioGRID) [PMID 22658674, 22939629]; OASL (BioGRID) [PMID 33961781]; OBSL1 (BioGRID) [PMID 24711643]; OGT (BioGRID) [PMID 32994395]; PAK4 (IntAct) [PMID 29100370]; PARP1 (BioGRID) [PMID 35271311]; PAXIP1 (BioGRID) [PMID 22990118]; PCDHA2 (BioGRID) [PMID 22939629]; PDHA1 (IntAct/BioGRID) [PMID 29128334]; PFN1 (BioGRID) [PMID 33596420]; PHB1 (BioGRID) [PMID 27025967]; PIAS1 (BioGRID) [PMID 34537242]; PKMYT1 (BioGRID) [PMID 35271311]; PLEKHA4 (BioGRID) [PMID 31091453]; PNMA8A (BioGRID) [PMID 33961781]; PPAN (BioGRID) [PMID 33961781]; PPP1CC (BioGRID) [PMID 30344098]; PRC1 (BioGRID) [PMID 31586073]; PRDM16 (BioGRID) [PMID 30462309]; PRKN (BioGRID) [PMID 35256949, 35509820]; PRKRA (BioGRID) [PMID 33961781]; PRR11 (BioGRID) [PMID 26186194, 33961781].
HP1BP3 interacts with PRR3 (BioGRID) [PMID 33961781]; PTPRB (BioGRID) [PMID 33961781]; PUM3 (BioGRID) [PMID 33961781]; PYHIN1 (BioGRID) [PMID 25665578, 28077445]; RAD18 (BioGRID) [PMID 31076518]; RAF1 (BioGRID) [PMID 36244648]; RANBP9 (BioGRID) [PMID 35833506]; RARA (BioGRID) [PMID 26186194, 26496610]; RBM14 (BioGRID) [PMID 22939629]; RBM19 (BioGRID) [PMID 33961781]; RBM39 (BioGRID) [PMID 28302793]; RBM4 (BioGRID) [PMID 33961781]; RBX1 (BioGRID) [PMID 30349055]; RCN1 (BioGRID) [PMID 35831314]; RECQL4 (BioGRID) [PMID 29229926]; REXO4 (BioGRID) [PMID 33961781]; RIOK2 (IntAct/BioGRID) [PMID 23455922]; RNF113A (BioGRID) [PMID 35819319]; RNF2 (BioGRID) [PMID 24457600]; RNF4 (BioGRID) [PMID 29180619]; RPL10 (IntAct/BioGRID) [PMID 26496610]; RPL11 (BioGRID) [PMID 33961781]; RPL13 (BioGRID) [PMID 33961781]; RPL13A (BioGRID) [PMID 33961781]; RPL14 (BioGRID) [PMID 26186194].
HP1BP3 interacts with RPL17 (BioGRID) [PMID 33961781]; RPL18 (BioGRID) [PMID 33961781]; RPL26 (BioGRID) [PMID 33961781]; RPL3 (BioGRID) [PMID 33961781]; RPL30 (IntAct/BioGRID) [PMID 28514442, 33961781]; RPL35 (BioGRID) [PMID 33961781]; RPL36 (BioGRID) [PMID 33961781]; RPL4 (BioGRID) [PMID 33961781]; RPL5 (BioGRID) [PMID 22939629, 35271311]; RPLP0 (BioGRID) [PMID 33961781]; RPS10 (BioGRID) [PMID 33961781]; RPS14 (BioGRID) [PMID 22939629]; RPS16 (BioGRID) [PMID 33961781, 35271311]; RPS19 (BioGRID) [PMID 33961781]; RPS24 (BioGRID) [PMID 22939629]; RPS3 (BioGRID) [PMID 33961781]; RPS6 (IntAct/BioGRID) [PMID 29568061, 33961781]; RPS8 (BioGRID) [PMID 26186194, 33961781]; RPS9 (BioGRID) [PMID 33961781]; RRP1B (IntAct) [PMID 20926688]; RRP7A (BioGRID) [PMID 22939629]; RRS1 (BioGRID) [PMID 33961781]; RSL1D1 (BioGRID) [PMID 22939629, 33961781]; RUVBL2 (BioGRID) [PMID 35271311]; RYBP (IntAct) [PMID 34316702].
HP1BP3 interacts with SART3 (IntAct/BioGRID) [PMID 28514442, 33961781]; SCARNA22 (BioGRID) [PMID 22751105]; SHMT2 (BioGRID) [PMID 22658674]; SIRT7 (BioGRID) [PMID 22586326]; SLC26A4-AS1 (BioGRID) [PMID 32939012]; SMURF1 (BioGRID) [PMID 34662580]; SNCA (BioGRID) [PMID 36634849]; SNRNP70 (BioGRID) [PMID 29802200]; SON (BioGRID) [PMID 22939629]; SOX15 (IntAct/BioGRID) [PMID 35140242]; SPHK1 (IntAct) [PMID 25216046]; SRP14 (BioGRID) [PMID 33961781]; SRP9 (BioGRID) [PMID 35271311]; SRPK1 (IntAct/BioGRID) [PMID 32707033]; SRPK2 (IntAct/BioGRID) [PMID 32707033, 33961781]; SRSF4 (BioGRID) [PMID 33961781, 35831314]; SRSF5 (BioGRID) [PMID 33961781]; SRSF6 (BioGRID) [PMID 33961781]; SRSF7 (BioGRID) [PMID 22939629]; SUMO2 (BioGRID) [PMID 19394292]; SURF4 (BioGRID) [PMID 22939629]; SUZ12 (BioGRID) [PMID 24457600]; SYK (IntAct/BioGRID) [PMID 32707033]; TAGLN (IntAct) [PMID 32774160]; TARBP2 (BioGRID) [PMID 24778252].
HP1BP3 interacts with TERF2IP (BioGRID) [PMID 34079125]; TGOLN2 (IntAct/BioGRID) [PMID 29568061]; TIPARP (BioGRID) [PMID 35439318]; TLX1 (IntAct/BioGRID) [PMID 35140242]; TMPO (BioGRID) [PMID 22939629]; TOP1 (BioGRID) [PMID 35271311]; TOP2A (BioGRID) [PMID 35271311]; TP53 (BioGRID) [PMID 32807901]; TPBG (BioGRID) [PMID 22939629]; TRA2A (BioGRID) [PMID 22939629]; TRIM11 (BioGRID) [PMID 34767673]; TRIM25 (BioGRID) [PMID 29117863]; TRIM67 (BioGRID) [PMID 36215168]; TSPYL5 (IntAct/BioGRID) [PMID 34591612]; UFL1 (BioGRID) [PMID 32807901]; USP14 (BioGRID) [PMID 30425250]; USP53 (BioGRID) [PMID 35654790]; UTP14A (BioGRID) [PMID 22939629]; UTP23 (BioGRID) [PMID 33961781]; VCAM1 (IntAct) [PMID 22623428]; VDAC1 (IntAct/BioGRID) [PMID 29128334]; VRK1 (BioGRID) [PMID 35271311]; VTN (BioGRID) [PMID 22939629]; WDR46 (BioGRID) [PMID 28514442, 33961781]; WDR70 (BioGRID) [PMID 35831314].
HP1BP3 interacts with WWP2 (BioGRID) [PMID 31048545]; XPC (IntAct) [PMID 34591642]; XPO1 (BioGRID) [PMID 26673895]; YBX1 (IntAct) [PMID 25497084]; YBX2 (BioGRID) [PMID 33961781]; ZBTB47 (BioGRID) [PMID 33961781]; ZC3H18 (BioGRID) [PMID 22939629, 29298432]; ZC3HAV1 (IntAct/BioGRID) [PMID 28514442, 33961781]; ZCRB1 (BioGRID) [PMID 33961781]; ZNF326 (BioGRID) [PMID 22939629]; ZNF330 (BioGRID) [PMID 34079125]; ZNF346 (BioGRID) [PMID 24778252, 33961781]; ZNF48 (BioGRID) [PMID 33961781]; ZRANB1 (BioGRID) [PMID 35944360].